GO term: phosphatidylserine binding
Species: Bos taurus
Database: Gene Ontology annotations
Description: Binding to phosphatidylserine, a class of glycophospholipids in which a phosphatidyl group is esterified to the hydroxyl group of L-serine.
Identifier: GO:0001786
Parent terms: is a phospholipid binding; is a anion binding; is a modified amino acid binding
Aspect: molecular function
Evidence codes: IBA biological aspect of ancestor; IDA direct assay; IEA electronic annotation; IPI physical interaction; ISS sequence or structural similarity

Genes annotated directly (9):
- ANXA5 (annexin A5): enables, IDA PMID:21501828; IBA
- SCIN (scinderin): enables, IDA PMID:7891673
- ANXA6 (annexin A6): enables, IPI with phosphatidyl-L-serine PMID:8365543; IBA
- RPE65 (retinoid isomerohydrolase RPE65): enables, IDA PMID:19892706
- GSDMD (gasdermin D): enables, IBA; IEA
- TIMD4 (T cell immunoglobulin and mucin domain containing 4): enables, IBA; IEA
- ANXA2 (annexin A2): enables, IPI with phosphatidyl-L-serine PMID:8365543; IBA
- CPNE6 (copine 6): enables, ISS
- ANXA9 (annexin A9): enables, IEA; IBA

Genes annotated directly: enables, IEA (16):
- RS1 (retinoschisin 1)
- MME (membrane metalloendopeptidase)
- SCARB2 (scavenger receptor class B member 2)
- JPH2 (junctophilin 2)
- FCHO2 (FCH and mu domain containing endocytic adaptor 2)
- OSBPL5 (oxysterol binding protein like 5)
- OSBPL10 (oxysterol binding protein like 10)
- ADGRB1 (adhesion G protein-coupled receptor B1)
- TRIM72 (tripartite motif containing 72)
- THBS1 (thrombospondin 1)
- TLN1 (talin 1)
- SMPD3 (sphingomyelin phosphodiesterase 3)
- CAVIN2 (caveolae associated protein 2)
- A0AAA9U0R7
- APPL2 (adaptor protein, phosphotyrosine interacting with PH domain and leucine zipper 2)
- MARK1 (microtubule affinity regulating kinase 1)

Genes annotated directly: enables, IBA (10):
ANXA1, ANXA10, ANXA11, ANXA3, ANXA4, ANXA7, ANXA8L1, GAP43, GSDMA, MFGE8
